Organism: Saccharomyces cerevisiae S288C
Source: Alliance of Genome Resources disease annotations
Evidence codes: IEA electronic annotation

Associated genes (1):
- PEX7 (Pex7p): implicated via orthology, IEA based on PEX7 (Hsa), Pex7 (Dme)

Disease: peroxisome biogenesis disorder 9B
A peroxisomal biogenesis disorder that is characterized by the overlapping phenotypes of neonatal adrenoleukodystrophy and infantile Refsum disease and that has material basis in homozygous or compound heterozygous mutation in the PEX7 gene on chromosome 6q23.
Identifier: DOID:0081438
Synonyms: Adult Refsum Disease, 2; PBD9B; Peroxisome biogenesis disorder, complementation group 9; Peroxisome biogenesis disorder, PEX7-related, atypical
Parent terms: is a autosomal recessive disease; is a peroxisomal biogenesis disorder; is a Refsum disease
